Organism: Macaca mulatta
Source: Gene Ontology annotations
Aspect: molecular function
Evidence codes: IBA biological aspect of ancestor; IEA electronic annotation

Genes annotated directly (1):
- GAREM1 (GRB2 associated regulator of MAPK1 subtype 1): enables, IBA; IEA

Genes annotated directly: enables, IEA (13):
ABL1, APBB1, BAIAP2, BAIAP2L1, CCND1, CYLD, GIGYF2, ITSN1, NEDD4, PFN1, TCERG1, WBP4, YAP1

GO term: proline-rich region binding
Binding to a proline-rich region, i.e. a region that contains a high proportion of proline residues, in a protein.
Identifier: GO:0070064
Parent terms: is a protein binding
